combined oxidative phosphorylation defect type 30
Homo sapiens, GenCC gene-disease validity submissions

Identifier: MONDO:0014856

Genes (1):
- TRMT10C (tRNA methyltransferase 10C, mitochondrial RNase P subunit): limited (autosomal recessive, Ambry Genetics); limited (unknown, Labcorp Genetics (formerly Invitae)) PMID:27132592; supportive (autosomal recessive, Orphanet) PMID:27132592; strong (autosomal recessive, G2P) PMID:27132592; 1 more
